Organism: Mus musculus
Source: MSigDB 2026.2.Mm, Mammalian Phenotype Ontology

Members (7):
Hoxc13 Krt16 Krt36 Wnt10a Krt6b Krt6a Egfr

Gene set: MP_ABNORMAL_FILIFORM_PAPILLAE_MORPHOLOGY
any structural anomaly of the keratinized projections on the dorsal surface of the tongue
Exact source: MP:0000763
